# steroid biosynthetic process (GO:0006694)

Organism: Homo sapiens
Source: miEAA, GO Annotations indirect mature

microRNAs (250):
hsa-miR-3165, hsa-miR-5193, hsa-miR-4284, hsa-miR-2277-3p, hsa-miR-4667-3p, hsa-miR-30e-3p, hsa-miR-4691-5p, hsa-miR-2467-3p, hsa-miR-19b-3p, hsa-miR-498-5p, hsa-miR-8085, hsa-miR-30d-3p, hsa-miR-4438, hsa-miR-4768-3p, hsa-miR-2116-5p, hsa-miR-1260b, hsa-miR-650, hsa-miR-1470, hsa-miR-4692, hsa-miR-3612, hsa-miR-6811-3p, hsa-miR-98-5p, hsa-miR-6748-3p, hsa-miR-378a-3p, hsa-miR-6758-3p,
hsa-miR-622, hsa-miR-4258, hsa-miR-129-5p, hsa-miR-769-5p, hsa-miR-4776-3p, hsa-miR-34a-5p, hsa-miR-6847-5p, hsa-miR-4496, hsa-miR-155-5p, hsa-miR-6799-5p, hsa-miR-584-5p, hsa-miR-4753-3p, hsa-miR-4703-3p, hsa-miR-4745-5p, hsa-miR-7151-3p, hsa-miR-6873-3p, hsa-miR-492, hsa-miR-675-5p, hsa-miR-4287, hsa-miR-1249-3p, hsa-miR-24-3p, hsa-miR-5581-3p, hsa-miR-6715b-5p, hsa-miR-6788-5p, hsa-miR-149-5p,
hsa-miR-219b-3p, hsa-miR-7157-5p, hsa-miR-4746-3p, hsa-miR-548ar-3p, hsa-miR-4747-5p, hsa-miR-501-5p, hsa-miR-4649-3p, hsa-miR-628-5p, hsa-miR-200a-5p, hsa-miR-5680, hsa-miR-5585-3p, hsa-miR-2681-5p, hsa-miR-215-5p, hsa-miR-6785-5p, hsa-miR-6727-3p, hsa-miR-501-3p, hsa-miR-3190-3p, hsa-miR-6793-3p, hsa-miR-668-5p, hsa-miR-1827, hsa-let-7f-5p, hsa-miR-4787-3p, hsa-miR-30a-5p, hsa-miR-5696, hsa-miR-204-5p,
hsa-miR-409-5p, hsa-miR-6513-5p, hsa-miR-7114-5p, hsa-miR-6780a-5p, hsa-miR-6504-3p, hsa-miR-412-3p, hsa-miR-5582-3p, hsa-miR-22-5p, hsa-miR-6847-3p, hsa-miR-6837-3p, hsa-miR-4762-5p, hsa-miR-940, hsa-miR-4723-3p, hsa-miR-3692-3p, hsa-miR-4766-5p, hsa-miR-6511a-5p, hsa-miR-3664-5p, hsa-miR-518c-3p, hsa-miR-5088-3p, hsa-miR-548e-3p, hsa-miR-587, hsa-miR-30c-2-3p, hsa-miR-149-3p, hsa-miR-363-5p, hsa-miR-214-5p,
hsa-miR-760, hsa-miR-4252, hsa-miR-4493, hsa-miR-6746-5p, hsa-miR-4797-5p, hsa-miR-192-3p, hsa-miR-500a-3p, hsa-miR-6800-3p, hsa-miR-8082, hsa-miR-6884-5p, hsa-miR-6754-3p, hsa-miR-4708-5p, hsa-miR-296-3p, hsa-miR-7160-5p, hsa-miR-550b-3p, hsa-miR-4677-5p, hsa-miR-4685-3p, hsa-miR-26b-5p, hsa-miR-6779-5p, hsa-miR-6731-5p, hsa-miR-4777-3p, hsa-miR-548e-5p, hsa-miR-662, hsa-miR-210-3p, hsa-miR-26b-3p,
hsa-miR-4310, hsa-miR-500b-3p, hsa-miR-7162-5p, hsa-miR-3123, hsa-miR-16-5p, hsa-miR-30c-1-3p, hsa-miR-3929, hsa-miR-218-5p, hsa-miR-6720-3p, hsa-miR-4481, hsa-miR-298, hsa-miR-1266-3p, hsa-miR-4712-5p, hsa-miR-30b-3p, hsa-miR-6778-5p, hsa-miR-335-5p, hsa-miR-554, hsa-miR-10b-5p, hsa-miR-3658, hsa-miR-4290, hsa-miR-4728-5p, hsa-miR-4722-3p, hsa-miR-511-3p, hsa-miR-4740-3p, hsa-miR-6808-5p,
hsa-miR-500a-5p, hsa-miR-6817-3p, hsa-miR-1181, hsa-miR-6878-5p, hsa-miR-6778-3p, hsa-miR-130b-5p, hsa-miR-3919, hsa-miR-219a-2-3p, hsa-miR-3122, hsa-miR-3689a-3p, hsa-miR-3913-5p, hsa-miR-665, hsa-miR-4534, hsa-miR-3139, hsa-miR-516a-3p, hsa-miR-4279, hsa-miR-153-3p, hsa-miR-6853-3p, hsa-miR-6729-3p, hsa-miR-770-5p, hsa-miR-4733-5p, hsa-miR-6832-3p, hsa-miR-4514, hsa-miR-140-3p, hsa-miR-6893-5p,
hsa-miR-302f, hsa-miR-651-3p, hsa-miR-5579-5p, hsa-miR-5196-5p, hsa-miR-450a-1-3p, hsa-miR-7977, hsa-miR-143-3p, hsa-miR-548f-3p, hsa-miR-4466, hsa-miR-7106-5p, hsa-miR-8055, hsa-miR-4742-5p, hsa-miR-6883-5p, hsa-miR-708-5p, hsa-miR-6749-3p, hsa-miR-1976, hsa-miR-636, hsa-miR-548az-3p, hsa-miR-4269, hsa-miR-887-5p, hsa-miR-3183, hsa-miR-485-5p, hsa-miR-660-3p, hsa-miR-4753-5p, hsa-miR-125b-5p,
hsa-miR-5701, hsa-miR-15b-5p, hsa-miR-6807-5p, hsa-miR-1910-3p, hsa-miR-1273h-5p, hsa-miR-3689c, hsa-miR-7849-3p, hsa-miR-6088, hsa-miR-1233-5p, hsa-miR-3605-5p, hsa-miR-6514-3p, hsa-miR-516b-3p, hsa-miR-181a-5p, hsa-miR-3130-3p, hsa-miR-28-5p, hsa-miR-4770, hsa-miR-6499-3p, hsa-miR-6726-3p, hsa-miR-515-5p, hsa-miR-10a-5p, hsa-miR-192-5p, hsa-miR-30a-3p, hsa-miR-3689b-3p, hsa-miR-1206, hsa-miR-200b-5p,
hsa-miR-383-3p, hsa-miR-1247-3p, hsa-miR-764, hsa-miR-205-5p, hsa-miR-7110-3p, hsa-miR-6769b-3p, hsa-miR-759, hsa-miR-6792-3p, hsa-miR-4719, hsa-miR-518c-5p, hsa-miR-6747-3p, hsa-miR-5690, hsa-miR-6872-3p, hsa-miR-211-5p, hsa-miR-6745, hsa-miR-106a-5p, hsa-miR-548a-3p, hsa-miR-6771-5p, hsa-miR-3925-3p, hsa-miR-4729, hsa-miR-9500, hsa-miR-4478, hsa-miR-6833-5p, hsa-miR-148a-5p, hsa-miR-4433a-3p
